Organism: Xenopus tropicalis
Source: Gene Ontology annotations
Aspect: molecular function
Evidence codes: IEA electronic annotation

Genes annotated directly: enables, IEA (15):
ackr4, ccr10, ccr2, ccr3, ccr6, ccr7, ccr8, ccr9, cxcr3, cxcr3.2, cxcr4, cxcr6, gpr35, LOC100491716, xcr1

Further genes annotated to more specific terms (10):
bdkrb2, agtr1, cxcr5, LOC101733812, gpr25, aplnr, rxfp4, agtr2, cxcr2, gpr75

GO term: chemokine receptor activity
Combining with a chemokine, and transmitting the signal from one side of the membrane to the other to initiate a change in cell activity. Chemokines are a family of small chemotactic cytokines; their name is derived from their ability to induce directed chemotaxis in nearby responsive cells. All chemokines possess a number of conserved cysteine residues involved in intramolecular disulfide bond formation. Some chemokines are considered pro-inflammatory and can be induced during an immune response to recruit cells of the immune system to a site of infection, while others are considered homeostatic and are involved in controlling the migration of cells during normal processes of tissue maintenance or development. Chemokines are found in all vertebrates, some viruses and some bacteria.
Identifier: GO:0004950
Parent terms: is a G protein-coupled chemoattractant receptor activity; is a cytokine receptor activity
Child terms with annotated genes: C-C chemokine receptor activity (21); C-X-C chemokine receptor activity (4)
